Organism: Homo sapiens
Source: Gene Ontology annotations
Aspect: biological process
Evidence codes: IDA direct assay; IMP mutant phenotype; ISS sequence or structural similarity

Genes annotated directly (9):
- MIR125B1 (microRNA 125b-1): acts upstream of, IMP PMID:21412257
- EPPK1 (epiplakin 1): involved in, ISS
- KLF9 (KLF transcription factor 9): involved in, IMP PMID:22711835
- PTPRK (protein tyrosine phosphatase receptor type K): involved in, IDA PMID:16263724
- FGFR2 (fibroblast growth factor receptor 2): involved in, IMP PMID:21412257
- CASK (calcium/calmodulin dependent serine protein kinase): involved in, IDA PMID:18664494; IMP PMID:18664494
- SNAI2 (snail family transcriptional repressor 2): involved in, IDA PMID:16707493
- VDR (vitamin D receptor): involved in, IMP PMID:17223341
- MED1 (mediator complex subunit 1): involved in, IMP PMID:17223341

GO term: negative regulation of keratinocyte proliferation
Any process that decreases the rate, frequency or extent of keratinocyte proliferation. Keratinocyte proliferation is the multiplication or reproduction of keratinocytes, resulting in the expansion of a cell population.
Identifier: GO:0010839
Parent terms: is a regulation of keratinocyte proliferation; is a negative regulation of epithelial cell proliferation
Regulates: negatively regulates keratinocyte proliferation
